ZFPM2 human tf ARCHS4 coexpression
Homo sapiens, Enrichr library ARCHS4 TFs Coexp

Set type: genes whose expression correlates most with the named gene across public RNA-seq samples
Resource: http://amp.pharm.mssm.edu/archs4

Genes (299):
CREG2, NDRG4, WNT7B, ZBTB39, PPFIA2, GRM4, DNAJC6, SYN2, ZSCAN12, AC012358.4, SLC14A2, SCD5, DNM1P51, RP11-768G7.1, EPPIN, CLIP3, SV2B, STOX2, FAM234B, NIM1K, FER, TTC3, CNR1, ZNF37BP, ZNF407,
BOLA3P4, ABI2, DLGAP1, SNAP91, SHANK2, PPFIA4, SPATA6L, TPH2, RP11-119D9.4, CPEB4, PPP3CA, LTN1, SBNO1, NTRK3, RP11-851M3.1, GABRA1, CECR7, HYCC1, PLCB1, B4GALNT2, INTU, TIGD1, LRP12, MYT1L, DYNAP,
TMEM182, CYP46A1, RP11-749H20.3, SLC25A5P5, NXNL2, DNAH10OS, STK33, RBFOX1, AKR1B15, MAP1A, SPIRE1, CASK, SIPA1L1, NEDD4, SLITRK3, FGF13, MAPT, INSL6, RP11-30B1.1, SPDYE22P, CNTNAP2, HECW1, FAM228B, ATP2B2, VN1R110P,
OPCML, NDRG2, LIN7A, MAP1B, CCDC144A, CLVS2, SYT1, TAS2R20, NLGN1, NOPCHAP1, TRMT9B, RRP8, RP11-106D4.3, CFAP69, OLA1P3, RP11-138C24.2, SCN1B, RFPL3S, SLC22A25, UNC80, PNMA8B, HTRA4, KIF1B, DPYSL2, HECTD1,
MYOM3, ULBP1, DUOXA1, TTLL7, BMPR2, OR11A1, NFIB, SHISA9, MYLK3, SZT2, CCDC169, EFCAB6, HPCAL4, LRRTM4, RP11-6K23.1, DMD, TP53BP1, KCNV1, KMT2A, LRRC7, GABRA6, SLC44A5, CDKL5, NOS1, ZNF365,
SHC4, DPY19L2P2, MIPOL1, EOMES, HTN1, ACOT11, RP1-179N16.3, KCNT1, KCNA2, SOX6, NRN1, KAZN, DPF3, KCNB1, GRIK2, SH3GL2, CAMSAP2, AC000041.10, ZNF519, IL17D, ZNF140, SRGAP2B, PATE4, TMOD2, ASPA,
CLCN4, CADM2, PSD3, PREPL, ERVW-1, ZC3H11D, NPTX1, CTC-412M14.5, FRK, TTC7B, SNAP25, GADL1, THRA, RP11-316E14.2, KCND3, CYP2AB1P, KCNJ12, NFIA, ZDHHC15, MYO9A, SCN1A, ANKRD20A18P, RPL3L, RPH3A, CACYBPP1,
GABRD, ROCK1P1, ST8SIA1, AC073415.2, AK5, TEX9, MIMS1, ZYG11B, RP11-484L7.2, CCDC122, KCNA1, CACNB4, INSR, AP002962.1, RP11-536C10.3, MYORG, ZNF90P2, ERC1, RP5-1115A15.2, RP11-20I20.1, SLC12A5, CAPS2, WTIP, SETBP1, ADAMTSL3,
GRIN2A, SECISBP2L, ZNF514, AC008072.1, CACNA2D1, GRIA2, LONRF2, ARIH1, B3GAT1, KIAA1549L, SPHKAP, C12orf76, CCDC125, AC011290.5, CAP2, QRICH1, TGFB3, ZNF532, EFR3B, RP3-399J4.4, TRIM2, TRAPPC3L, IGFL4, ZNF471, SYNPR,
MAP2, REXO1L1P, RNF112, KCNT2, REV3L, SAMD8, UNC13C, AKT3, RPS3AP40, AL023806.1, TUB, APOL5, MSS51, RPL7AP60, PCLO, AMER2, ADAMTS3, BEND6, STXBP1, SLC6A17, ABCA9, GRIA3, DIP2C, SORBS1, RP11-78F17.3,
CLN5, GNAO1, GPHN, CYB5R5, NECAB1, GRIA1, FAM13A, APBA1, SCN2B, DIRAS2, OSCP1, LRRC4, RP11-348H3.2, RP11-578F21.9, SCN2A, RPAP2, KIFAP3, FBXO15, PRDM7, BTNL10P, OTUD3, MRTFB, KRT222, PPP3CB, SLC26A9,
KCNQ3, MCF2L2, RP11-26J3.4, CNKSR2, FOXG1, RP11-182I10.2, ANK2, MAPK1IP1L, DELEC1, CCSAP, CTC-260E6.9, BTBD8, DUX4L26, PDE4DIP, POTEC, INO80C, ADAM32, MTRFR, TMC2, FAM241A, ARRDC3, USP54, SHC3, KALRN
